GO term: negative regulation of TORC1 signaling
Species: Sus scrofa
Database: Gene Ontology annotations
Description: Any process that stops, prevents or reduces the frequency, rate or extent of TORC1 signaling.
Identifier: GO:1904262
Synonyms: down regulation of TORC1 signal transduction; down regulation of TORC1 signaling; down-regulation of TORC1 signal transduction; down-regulation of TORC1 signaling; downregulation of TORC1 signal transduction; downregulation of TORC1 signaling
Parent terms: is a negative regulation of TOR signaling; is a regulation of TORC1 signaling
Regulates: negatively regulates TORC1 signaling
Aspect: biological process
Evidence codes: IBA biological aspect of ancestor; IEA electronic annotation; ISS sequence or structural similarity

Genes annotated directly (8):
- NPC1 (NPC intracellular cholesterol transporter 1): involved in, IEA; ISS
- NPRL3 (NPR3 like, GATOR1 complex subunit): involved in, IBA
- PRKAA1 (protein kinase AMP-activated catalytic subunit alpha 1): involved in, IEA; ISS; IBA
- PRKAA2 (protein kinase AMP-activated catalytic subunit alpha 2): involved in, ISS; IBA; IEA
- PRKACA (protein kinase cAMP-activated catalytic subunit alpha): involved in, ISS
- PRKACB (protein kinase cAMP-activated catalytic subunit beta): involved in, ISS
- RNF152 (ring finger protein 152): involved in, IEA; IBA
- STING1 (stimulator of interferon response cGAMP interactor 1): involved in, ISS; IEA

Genes annotated directly: involved in, IBA; IEA (16):
- AKT1S1 (AKT1 substrate 1)
- ATM (ATM serine/threonine kinase)
- ATXN3 (ataxin 3)
- CASTOR1 (cytosolic arginine sensor for mTORC1 subunit 1)
- CASTOR2 (cytosolic arginine sensor for mTORC1 subunit 2)
- DEPDC5 (DEP domain containing 5, GATOR1 subcomplex subunit)
- DEPTOR (DEP domain containing MTOR interacting protein)
- ITFG2 (integrin alpha FG-GAP repeat containing 2)
- KICS2 (KICSTOR subunit 2)
- KPTN (kaptin, actin binding protein)
- NPRL2 (NPR2 like, GATOR1 complex subunit)
- SESN1 (sestrin 1)
- SESN2 (sestrin 2)
- SESN3 (sestrin 3)
- SZT2 (SZT2 subunit of KICSTOR complex)
- TSC2 (TSC complex subunit 2)

Genes annotated directly: involved in, IEA (17):
- PELI1 (pellino E3 ubiquitin protein ligase 1)
- SPAAR (small regulatory polypeptide of amino acid response)
- TBK1 (TANK binding kinase 1)
- SAR1A (secretion associated Ras related GTPase 1A)
- SAR1B (secretion associated Ras related GTPase 1B)
- YWHAZ (tyrosine 3-monooxygenase/tryptophan 5-monooxygenase activation protein zeta)
- PSENEN (presenilin enhancer, gamma-secretase subunit)
- UBE2W (ubiquitin conjugating enzyme E2 W)
- USP7 (ubiquitin specific peptidase 7)
- TSC1 (TSC complex subunit 1)
- TBC1D7 (TBC1 domain family member 7)
- OTUD7B (OTU deubiquitinase 7B)
- TULP3 (TUB like protein 3)
- STK11 (serine/threonine kinase 11)
- NLK (nemo like kinase)
- MAPK3 (mitogen-activated protein kinase 3)
- RNF167 (ring finger protein 167)
